Organism: Homo sapiens
Source: DIANA-TarBase v9 (part 2 of 2)

Targets supported by HITS-CLIP, PAR-CLIP, continued:
CD2AP, CD44, CDC20, CDC42, CDC42BPB, CDCP1, CDK12, CELF1, CELSR2, CENPB, CENPI, CEP170B, CEP192, CEP350, CERS6, CHD3, CHD4, CHD7, CHD8, CHERP, CHMP4B, CHP1, CHPT1, CHTF8, CKAP5,
CLIP1, CLIP2, CLK2, CLMN, CLPP, CLPTM1, CLU, CMIP, CNBP, CNN3, CNNM4, CNOT1, CNOT9, COL18A1, COL1A1, COL3A1, COL6A2, COL6A3, COMMD2, COPS3, COPZ1, COX7A2, CPD, CPEB3, CPEB4,
CPSF1, CPSF6, CRBN, CREB1, CREB3, CREB3L2, CREBBP, CREBRF, CRIM1, CRKL, CRNKL1, CRTC3, CSDE1, CSE1L, CSF1, CSNK1A1, CSNK1D, CSNK1E, CSNK2A1, CSNK2A2, CTDSP1, CTNNB1, CTNND1, CTSA, CUL3,
CUL7, CUTA, CUX1, CWC25, CYTH3, DBN1, DCAF11, DCAF15, DCP1A, DCTD, DCTPP1, DDHD2, DDR1, DDX21, DDX24, DDX39A, DDX39B, DDX5, DENND4B, DENND5A, DERL2, DESI2, DGKH, DHRS11, DHX40,
DICER1, DIP2C, DLAT, DLG5, DNAAF9, DNAJB11, DNMT3A, DOCK9, DOT1L, DPAGT1, DSN1, DSP, DST, DTYMK, DUSP16, DUSP4, DUSP5, DYRK1A, E4F1, ECT2, EDARADD, EDC4, EDEM1, EDIL3, EEF2,
EEIG1, EFNA1, EIF1, EIF2A, EIF2AK1, EIF2B1, EIF2S3, EIF3G, EIF3H, EIF3L, EIF4A2, EIF4G1, EIF4G2, ELF1, ELF3, EML4, ENSG00000250644, ENSG00000284292, EPN1, EPN2, EPPK1, EPS8, ERAL1, ERH, ERLIN1,
ERO1A, ESYT1, ESYT2, ETF1, EVC, EXOC4, EXPH5, EYA3, FAM120A, FAM135A, FAM193B, FAM199X, FAM222B, FANCA, FARSA, FASN, FASTKD5, FAT1, FBXL19, FBXO21, FEM1C, FHIP1B, FHIP2A, FHOD3, FIP1L1,
FKBP4, FLII, FLNA, FLNB, FN1, FNBP1L, FNBP4, FNDC3A, FOCAD, FOSL2, FOXJ3, FOXM1, FRYL, FSCN1, FUBP1, FXR2, G3BP1, GAA, GANAB, GAPVD1, GARRE1, GAS6, GCN1, GDI1, GET3,
GIGYF1, GIGYF2, GLCCI1, GLCE, GLIS2, GNB2, GNL1, GNPAT, GON4L, GORASP2, GPATCH2L, GPATCH8, GPBP1L1, GRAMD1A, GREB1L, GSK3B, GTF2A1, GTF2I, GTF3C2, H1-3, H2AC6, HAPSTR1, HDLBP, HECTD1, HECTD4,
HELZ, HERC2, HERPUD2, HGS, HIF1A, HIPK1, HIVEP3, HK2, HM13, HMGXB3, HNRNPA0, HNRNPC, HNRNPF, HNRNPL, HNRNPM, HNRNPUL1, HSP90AA1, HSP90B1, HSPA4, HSPA9, HSPG2, HSPH1, HUWE1, HYCC2, IARS1,
ID4, IGF2R, IL17RD, ILF3, INO80D, INSR, INTS1, INTS10, INTS5, IPO5, IQGAP3, IQSEC2, IRF2BPL, IRS4, ITGA6, ITGB4, ITPR3, ITPRID2, ITPRIP, ITPRIPL2, JADE2, JARID2, JPH1, JPT2, JUN,
JUP, KAT5, KAT6A, KCMF1, KDELR1, KDM1A, KDM2A, KDM3B, KDM5B, KDM5C, KHDC4, KIAA0232, KIAA1217, KIF1A, KIF1B, KIF3B, KIRREL1, KLF4, KLHL15, KLHL18, KMT2A, KMT2D, KMT5A, KMT5B, KPNB1,
KRT8, LAD1, LAMA5, LAMC1, LARP1, LARP4, LBR, LCOR, LEMD2, LEMD3, LMNA, LMNB1, LMTK3, LOC128125822, LOXL2, LPGAT1, LRRC41, LSM14A, LTBP4, LUZP1, LYSMD1, MADD, MAGED1, MAML1, MAP1B,
MAP3K2, MAP3K3, MAPK8IP3, MAPRE1, MARCHF6, MARCHF7, MAT2A, MAZ, MBNL2, MCM7, MCTP1, MDM4, MDN1, MED1, MED13, MED13L, MED16, MED25, MED26, MEF2D, MEGF8, MEPCE, MFAP1, MFHAS1, MICALL1,
MIDEAS, MIER1, MINDY3, MKI67, MKLN1, MKNK1, MLLT1, MLLT10, MLLT6, MLXIP, MMS19, MMUT, MORF4L1, MPRIP, MRPS16, MRPS35, MRTFA, MSH6, MSL1, MSX2, MTCL1, MTCL2, MTDH, MTMR12, MTMR3,
MTMR4, MTOR, MTPN, MTUS1, MVB12B, MYCBP2, MYH9, MYNN, MYO9A, MYOF, NACC1, NAGLU, NAP1L1, NAV1, NCKAP1, NCKAP5L, NCOA1, NCOA5, NCOA6, NCOR1, NDEL1, NDFIP1, NDUFS6, NECAP1, NEMF,
NET1, NFAT5, NFE2L1, NFE2L2, NHSL3, NIPSNAP2, NISCH, NLE1, NLGN2, NLRX1, NMT1, NOCT, NOLC1, NOTCH3, NPC2, NPM3, NR2F2, NR3C1, NRBP1, NSD1, NUAK2, NUCKS1, NUFIP1, NUFIP2, NUMA1,
NUP155, NUP210, NUP58, NUP85, OBI1, ODAD2, OLA1, OTUD5, OTUD7B, PABPC1, PACS1, PAFAH1B1, PAK3, PAK6, PAN2, PAPOLA, PBRM1, PCBP1, PCBP2, PCNX1, PDE7A, PDHB, PDIA3, PDIA4, PDIK1L,
PDK2, PELO, PES1, PEX26, PGM3, PHC2, PHC3, PHF13, PHF3, PI4KA, PICALM, PIEZO1, PIGO, PIGT, PIK3R1, PITPNA, PITX1, PJA2, PKN2, PLCB1, PLCE1, PLEC, PLEKHF2, PLPP2, PLS3,
PLXNA2, PLXNA3, PLXNB2, PLXND1, PMPCB, PNISR, PNPLA6, PODXL2, POGZ, POLE, POLG, POU2F1, PPARA, PPARD, PPIF, PPP1R10, PPP1R15B, PPP2R5C, PPP2R5D, PPP5C, PPP6R1, PPP6R2, PPP6R3, PPRC1, PRKACA,
PRKAG1, PRKAR2A, PRKDC, PRMT2IP, PRMT5, PRPF8, PRR12, PRR14L, PRRC2A, PRRC2C, PSAP, PSD3, PSMA5, PSMB1, PSMB4, PSMB6, PSMC3, PSMC4, PSMD12, PSMD2, PSMD3, PSMD7, PSME3, PTBP3, PTGFRN,
PTK2, PTPN14, PTPN23, PUM1, PUM2, PURA, PURB, PXK, PXN, PYGL, QKI, QPCTL, QRICH1, QSER1, QSOX1, RAB11FIP2, RAB7A, RACK1, RAD50, RAD54L2, RAI1, RALGAPB, RALY, RANBP2, RANBP3,
RAP1GAP, RAP1GAP2, RAPGEF1, RBBP5, RBFOX2, RBM12, RBM14, RBM22, RBM23, RBM25, RBM27, RC3H2, RCOR1, RDH11, REV1, RGP1, RGS16, RIMS4, RMC1, RNF10, RNF145, RNF182, RNF213, RNF26, RNF44,
RNPEP, RNPS1, RPA1, RPL11, RPRD1A, RPS5, RPS6, RPS6KA2, RPSA, RPUSD3, RRBP1, RREB1, RSBN1L, RTF1, RTL5, RTL8C, RTN3, RTN4, RTN4RL2, RXRB, S100A10, SAMD4A, SAMD4B, SAV1, SBNO1,
SCAF11, SCAF4, SCAMP2, SCAMP3, SCD, SCN8A, SCNN1A, SCRN1, SCYL1, SCYL2, SDC1, SEC31A, SEC61A1, SEH1L, SEL1L, SELENOO, SEMA6A, SENP1, SENP3, SERINC2, SERPINH1, SETD1A, SETD1B, SETD2, SETD5,
SEZ6L2, SF1, SF3A2, SF3B1, SF3B2, SF3B3, SF3B5, SFMBT1, SFT2D2, SGSM3, SH2B1, SH3BP4, SH3PXD2A, SHB, SHROOM2, SHROOM3, SIPA1L1, SIRT1, SKI, SLC10A3, SLC16A1, SLC16A3, SLC25A1, SLC25A17, SLC25A28,
SLC25A3, SLC25A4, SLC25A40, SLC2A1, SLC35A5, SLC35B2, SLC35E1, SLC38A2, SLC43A2, SLC4A7, SLC50A1, SLC75A1, SLC7A5, SLCO4A1, SLF1, SMAD4, SMARCA5, SMARCC2, SMC1A, SMC4, SMG1, SMG7, SND1, SNRNP70, SNX13,
SNX5, SOCS1, SOCS7, SON, SOX4, SP1, SPAG5, SPECC1, SPEN, SPINT1, SPOCK2, SPTAN1, SPTBN1, SQSTM1, SRCAP, SREBF1, SREBF2, SRI, SRPK2, SRPRB, SRRM2, SRRM3, SRSF5, SSH1, SSRP1,
STK24, STK25, STK35, STK38, STK40, STMN3, STRAP, STT3B, STXBP1, SULF2, SUN2, SUPT16H, SUPT6H, SURF4, SYMPK, TACC2, TAF5L, TAF6, TAGLN2, TANC2, TAOK1, TAOK2, TARS1, TASOR2, TBC1D1,
TBC1D16, TBCB, TCERG1, TCF3, TENT4A, TESK1, TET3, TFG, THRA, THSD4, TIAL1, TLE4, TLN1, TMED8, TMEM106C, TMEM107, TMEM127, TMEM131, TMEM132A, TMEM164, TMEM214, TMEM219, TMEM245, TMUB2, TNIK,
TNPO2, TNPO3, TNRC18, TNRC6B, TNRC6C, TNS3, TOP2B, TP53INP2, TPRA1, TPT1, TRAF3IP2, TRAF4, TRAPPC1, TRAPPC8, TRIM44, TRIM47, TRIP12, TRPC4AP, TRRAP, TSLIG2, TTC4, TTC8, TTI1, TUBB, TUFM,
TXNIP, TXNL1, UBA1, UBAP2, UBAP2L, UBE2E1, UBE2I, UBE2N, UBE2R2, UBE2V2, UBE2Z, UBE3B, UBE3C, UBE4A, UBR2, UBR4, UCK2, UHRF2, ULK1, UNC119B, UNC45A, UPF2, UQCRC2, URB2, USP12,
USP19, USP21, USP30, USP36, USP42, USP54, USP9X, VANGL1, VCP, VEZF1, VIRMA, VPS13B, VPS13D, VPS39, WAC, WASF1, WDFY3, WDR46, WIPF2, WNK1, WRAP53, WRNIP1, XPO5, XPO6, XRCC6,
YES1, YIF1A, YLPM1, YME1L1, YTHDF1, YWHAH, YY1, ZBTB17, ZBTB20, ZBTB39, ZBTB4, ZC3H13, ZC3H18, ZC3H7B, ZCCHC14, ZCRB1, ZER1, ZFC3H1, ZFHX3, ZFP36, ZFP36L2, ZFR, ZFTA, ZHX1, ZIC2,
ZKSCAN1, ZKSCAN8, ZMAT2, ZMAT5, ZMIZ1, ZMYM3, ZMYM6, ZMYND8, ZNF207, ZNF292, ZNF384, ZNF451, ZNF462, ZNF512, ZNF574, ZNF592, ZNF652, ZNF687, ZNF827, ZNFX1, ZSWIM8, ZXDC, ZZEF1

Targets supported by HITS-CLIP, PAR-CLIP, qCLASH (8):
ARFGEF2, HIPK2, YAP1, KLF6, GRIA4, NF1, TRAM2, SPCS3

Targets supported by HITS-CLIP, qCLASH (14):
VHL, HPS3, HEATR1, RPE, PRIM1, HMGB2, FSTL1, AP4E1, BHLHE40, HSPA8, SESN2, TOP2A, TGM2, ARPC4

Targets supported by HITS-CLIP, qPCR (1):
- GPR107 (G protein-coupled receptor 107)

Targets supported by Luciferase Reporter Assay (2):
IKBKB RIPK1

Targets supported by Luciferase Reporter Assay, PAR-CLIP (3):
OTUB1, N4BP1, TEX261

Targets supported by Microarrays (9):
- SETBP1 (SET binding protein 1)
- DHX16 (DEAH-box helicase 16)
- PLEKHG1 (pleckstrin homology and RhoGEF domain containing G1)
- SMCP (sperm mitochondria associated cysteine rich protein)
- DNAJB4 (DnaJ heat shock protein family (Hsp40) member B4)
- SMAD1 (SMAD family member 1)
- MPEG1 (macrophage expressed 1)
- GALNT1 (polypeptide N-acetylgalactosaminyltransferase 1)
- SKA1 (spindle and kinetochore associated complex subunit 1)

Targets supported by Microarrays, PAR-CLIP (2):
GFI1, JAGN1

Targets supported by PAR-CLIP (1414):
ABCB9, ABHD14B, ABHD15, ABLIM1, ABLIM3, ABRAXAS2, ACLY, ACO2, ACOT9, ACTC1, ACTG1, ACTMAP, ACTR1A, ACVR1B, ADA, ADARB1, ADD1, ADH5, ADISSP, ADM2, ADNP2, ADO, ADPGK, ADSS2, AEN,
AGPAT3, AGPAT5, AGRN, AHNAK, AIFM1, AIMP1, AJUBA, AK4, AKAP8L, AKIRIN1, AKIRIN2, AKT1, AKT1S1, ALAD, ALG1, ALG3, ALKBH5, AMER1, ANAPC1, ANKRD10, ANKRD40, ANKRD44, ANKRD49, ANKS6, ANO1,
ANTXR1, AOC2, AOC3, AP1B1, AP1M1, AP5B1, APBB3, APH1A, API5, APLP1, ARAP1, ARAP3, AREL1, ARFGEF1, ARHGAP19, ARHGAP29, ARHGAP30, ARHGAP31, ARHGAP39, ARHGEF10L, ARHGEF25, ARID5B, ARL6IP4, ARL8A, ARRDC1,
ASB8, ATAD2, ATAD2B, ATAT1, ATF1, ATF3, ATF7, ATF7IP2, ATG4D, ATOSB, ATP11C, ATP1B1, ATP1B3, ATP2A1, ATP5F1A, ATP5MC2, ATP5MF, ATP6V0E1, ATP6V0E2, ATP6V1G1, ATP8B2, ATR, ATRN, AVPI1, B4GALNT4,
B4GALT1, B4GALT7, BAD, BAG3, BAG5, BAHD1, BCAM, BCAR3, BCCIP, BCL2L13, BCL6, BCR, BCS1L, BEND3, BHLHE41, BICD2, BMF, BMP2K, BMP6, BNC2, BNIP3, BPNT2, BRAT1, BRD1, BRPF1,
BSCL2, BSG, BST2, BTBD2, BTBD3, BTBD6, BTF3, BTRC, BZW1, C19orf25, C19orf48P, C1orf210, C1QBP, C22orf46P, C2orf42, C3, C9orf78, CACNB3, CACTIN, CAMK1, CAPN2, CARD10, CASK, CASP8AP2, CAVIN1,
CBFB, CBLL1, CBX8, CCAR2, CCDC57, CCDC86, CCL5, CCNB1, CCNE1, CCNE2, CCNK, CCNT1, CCSAP, CD4, CD99L2, CDC25B, CDC37, CDC42BPA, CDC42EP1, CDC42SE1, CDCA2, CDH1, CDH24, CDH3, CDK13,
CDK19, CEBPD, CELSR1, CELSR3, CENPF, CENPN, CENPO, CENPV, CEP164, CERS2, CFL1, CGNL1, CHAC1, CHAMP1, CHTF18, CHUK, CIC, CINP, CIP2A, CIRBP, CLASRP, CLCC1, CLCN3, CLIC1, CLK1,
CLK3, CLN3, CLN6, CLN8, CLNS1A, CLTA, CLUH, CMTM3, CMTM8, CMTR1, CNIH1, CNOT11, CNOT12, CNOT4, CNST, COA7, COG8, COIL, COL6A1, COMT, COQ8A, COX15, CRABP2, CRAMP1, CRAT,
CREBZF, CRK, CRYBG3, CS, CSTF1, CTBP1, CTDP1, CTDSPL, CTDSPL2, CTNNA1, CTNS, CTPS1, CTSZ, CXADR, CXXC1, CYB561, CYB561A3, CYB5B, CYB5R3, CYP26B1, CYP27A1, CYP51A1, CYS1, DAB2IP, DAG1,
DBR1, DCAF12, DCAF7, DCBLD1, DCBLD2, DCLRE1A, DCPS, DCUN1D3, DDA1, DDIT4, DDOST, DDX10, DDX23, DDX28, DDX49, DDX52, DEDD, DEDD2, DENND11, DENND3, DENND4C, DGKD, DHCR7, DHX15, DHX30,
DHX34, DHX38, DHX8, DHX9, DIAPH2, DIDO1, DIP2A, DISP3, DLD, DLST, DMD, DMTN, DNAJC13, DNASE1, DNTTIP2, DOLPP1, DPF1, DPH1, DPH2, DPP7, DPY19L4, DRAM1, DSTN, DUSP11, DUSP22,
DUSP7, DUSP8, DVL1, DVL3, DYNC1I2, DYSF, DZIP3, E2F1, E2F2, E2F7, EAF1, ECE1, ECSIT, EDC3, EDF1, EEA1, EEF1A1, EEF1G, EEF2K, EFNA3, EFNB1, EGR1, EHD1, EHD2, EHD3,
EIF2B5, EIF3B, EIF3C, EIF3D, EIF4A1, EIF4B, EIF4EBP2, EIF5, ELL, ELL2, ELOB, EMC1, EMC10, EMILIN2, EMSY, ENAH, ENDOD1, ENO2, ENSG00000251357, ENSG00000254692, ENSG00000260836, ENSG00000267748, ENSG00000282988, ENSG00000283765, ENSG00000285304,
ENTREP3, ENY2, EP400, EPAS1, EPC1, EPCAM, EPDR1, EPHA2, EPHB4, EPM2AIP1, ERCC4, ERF, ERP29, ESCO2, ESPL1, ESRP1, ESS2, ETHE1, ETS2, ETV3, EVI5, EVPL, EXOC7, EXOSC9, EXT1,
EXTL3, EZH2, F11R, F2RL1, FAAP100, FAF2, FAM171A2, FAM32A, FANCD2, FAU, FBRS, FBRSL1, FBXL14, FBXL18, FBXL3, FBXO28, FBXO30, FBXO41, FBXW11, FBXW8, FCHSD1, FCHSD2, FEM1A, FGFR4, FHIP2B,
FHOD1, FIGN, FITM2, FKBP10, FKBP1C, FLCN, FLNC, FLOT2, FLT4, FLVCR1, FLYWCH1, FMNL3, FNIP2, FNTA, FOXA1, FOXJ2, FOXN3, FOXP4, FOXRED2, FPGS, FRA10AC1, FRAT2, FRS2, FSTL3, FTL,
FTSJ3, FUCA1, FZD2, FZD5, FZD6, G3BP2, GATAD2B, GDE1, GDF15, GID8, GJC1, GLA, GLB1, GLE1, GLO1, GLP2R, GLRX5, GMIP, GNA12, GNAI2, GNAS, GNB1, GPATCH3, GPR108, GPR39,
GPRC5A, GPS1, GRAMD4, GRB2, GRHL2, GRHPR, GRIN2D, GRIPAP1, GRK2, GRK3, GRK6, GSE1, GSPT1, GSTK1, GSTM3, GSTM4, GSTP1, GTF2E2, GTF3C1, GTF3C4, GTF3C6, GTPBP1, GTPBP2, GTPBP4, GTPBP6,
GXYLT1, H1-4, H2BC13, H2BC15, H2BC21, H2BC5, H4C14, HACD2, HAUS8, HBE1, HCFC1, HDAC1, HDAC4, HDGF, HEATR6, HECA, HECW1, HELQ, HELZ2, HERPUD1, HES6, HEXB, HIP1, HIST1H3B, HIST2H2AA4,
HMCES, HNF1B, HNRNPH3, HNRNPLL, HNRNPU, HOMER2, HOOK3, HOXB4, HOXB9, HOXC10, HR, HSD3B7, HSPA14, HSPA5, HSPBP1, HYOU1, HYPK, IBA57, ICE1, ID1, IDH1, IDUA, IER2, IFI16, IGF2,
IGF2BP2, IGSF21, IGSF9B, IKZF4, IL2RB, IMPA2, IMPDH2, INAVA, ING3, INO80, INPPL1, INTS2, IPO11, IPO13, IRF8, IRS1, IRS2, ISOC1, ISY1, ITCH, ITGA3, ITGB5, JAK1, JAZF1, JKAMP,
JRKL, KAT2A, KCNH2, KCNJ12, KCNK1, KDELR2, KDM2B, KDM3A, KDM4B, KDM5D, KDM6B, KHDRBS1, KHSRP, KIAA0408, KIAA0753, KIAA1549, KIAA1671, KIF18B, KIF1C, KIF22, KIF5B, KIFBP, KIFC2, KITLG, KLC2,
KLF10, KLF2, KLHDC10, KLHDC3, KLHL11, KLHL21, KLHL22, KLHL28, KLHL42, KMT2B, KMT2C, KPNA3, KPNA6, KRT80, LACTB, LAMB3, LAMP2, LASP1, LATS2, LBH, LDLR, LENG8, LEPROT, LGALS1, LGALS3BP,
LIMK1, LMNB2, LMTK2, LOC112694756, LOC128125816, LPCAT1, LPCAT4, LRATD2, LRBA, LRP3, LRRC20, LRRC57, LRRC59, LRRC8A, LRRC8D, LSG1, LSM2, LSR, LTA4H, LTBR, LY6G5B, LYAR, LYSET, MAD2L1BP, MAGI3,
MALL, MALSU1, MAN1A1, MAN2A2, MAN2B2, MANF, MAP1LC3B, MAP1S, MAP3K11, MAP3K21, MAP4, MAP7D1, MAPDA, MAPK8IP2, MAPKAPK2, MAPKAPK3, MARCKSL1, MARK2, MARS1, MARS2, MAST2, MASTL, MAVS, MBD1, MBD2,
MBD6, MBNL1, MBOAT7, MBP, MBTPS1, MCM2, MCRS1, MDC1, MEA1, MEAF6, MEAK7, MECP2, MED21, MED22, MEGF9, MET, METTL15, METTL17, METTL25B, MEX3A, MGAT1, MGAT2, MGAT4B, MIB2, MICAL3,
MIDN, MIEN1, MIER2, MKKS, MLEC, MLYCD, MMGT1, MMP14, MNT, MOGS, MON1A, MORF4L2, MORN4, MPC2, MPZL2, MRPL19, MRPL2, MRPL20, MRPL24, MRPL27, MRPL28, MRPL38, MRPL4, MRPL9, MRTFB,
MSANTD2, MSN, MT-CO3, MT-CYB, MT-ND1, MTARC1, MTF1, MTFR1L, MTHFD2, MTHFR, MTLN, MTMR10, MTMR14, MTPAP, MTR, MTRFR, MUC5B, MYADM, MYDGF, MYEOV, MYG1, MYO18A, MYO19, MYPOP, MYRF,
MYSM1, MYT1, MZT2A, NAA10, NAA50, NACA, NACC2, NAT10, NBPF12, NCAPH, NCF2, NCKIPSD, NCOR2, NCSTN, NDST1, NDUFB5, NDUFB9, NDUFC1, NDUFS2, NDUFS3, NDUFS7, NDUFS8, NECTIN1, NECTIN3, NEDD9,
NELFB, NEU3, NFATC1, NFIB, NFIX, NFKB2, NFKBIA, NFS1, NFYC, NID1, NIPA1, NIPAL1, NIPAL2, NIPBL, NKIRAS2, NKRF, NKX2-1, NLRP10, NME6, NNMT, NOC2L, NOL6, NOL7, NOM1, NOP10,
NOS3, NOTCH1, NPC1, NPLOC4, NPTN, NR1D1, NR1D2, NR2F6, NR4A1, NRP1, NT5C2, NT5C3A, NT5C3B, NTHL1, NTSR1, NUCLEOLIN, NUDC, NUDT3, NUDT9, NUP98, NXF1, NXPH4, OAS3, OAZ1, OCEL1,
OGDH, OR4D2, ORAI2, ORC2, OSBPL1A, OSMR, OTULIN, P3H1, P4HB, PABIR1, PABPN1, PAGR1, PAK4, PALLD, PAQR4, PARD3B, PARP1, PARP16, PARP4, PASK, PAXBP1, PCBD1, PCBD2, PCDHGA10, PCDHGA12,
PCGF3, PCIF1, PCSK9, PDCD11, PDCD4, PDCD7, PDE3A, PDE3B, PDGFB, PDIA6, PDPR, PDZD8, PEA15, PEDS1, PEDS1-UBE2V1, PEMT, PFAS, PFKL, PGAP2, PGD, PGRMC1, PHB1, PHF12, PHF2, PHF20L1,
PHLDB2, PHLDB3, PHRF1, PI3, PIDD1, PIGS, PIK3AP1, PIKFYVE, PILRB, PKD1, PKMYT1, PKNOX1, PLAUR, PLBD2, PLCD3, PLD2, PLD3, PLEKHA7, PLEKHB1, PLEKHH1, PLEKHM1, PLIN2, PLIN3, PLK2, PLOD2,
PLPPR3, PMAIP1, PML, PMPCA, PNN, PNPLA2, PNPO, PNRC1, POC5, PODXL, POFUT1, POFUT3, POGK, POGLUT1, POLD3, POLR1A, POLR2A, POLR2C, POLR2E, POLR3A, POM121, POM121C, POMT2, POTEE, POU2AF2,
POU2F2, PPARGC1B, PPFIA3, PPIL1, PPM1B, PPM1D, PPM1G, PPP1CA, PPP1R13B, PPP1R13L, PPP1R15A, PPP1R18, PPP1R2, PPP1R26, PPP2CB, PPP2R2A, PPP4C, PPP4R3A, PPTC7, PRAME, PRC1, PRCP, PRDM16, PRDX1, PRDX3,
PREB, PRICKLE2, PRKD3, PROSER1, PRR14, PRR16, PRSS8, PRX, PSEN1, PSMB7, PSMD8, PSMF1, PSPC1, PSRC1, PTBP1, PTCH1, PTPN1, PTPN6, PTPRD, PTPRF, PTPRS, PVR, PYCR2, PYURF, R3HDM2,
RAB10, RAB11A, RAB11FIP3, RAB15, RAB1A, RAB20, RAB21, RAB35, RAB3B, RABL6, RAD21, RALGPS2, RAN, RANBP1, RANBP10, RAP1GDS1, RAP2A, RARG, RARS1, RAVER1, RBL1, RBM12B, RBM15B, RBM19, RBM26,
RBM3, RBM7, RBMS2, RC3H1, RCC1, RCE1, REEP4, REEP6, REPIN1, RERE, RETREG3, RETSAT, RFX1, RGS10, RHBDF2, RHOA, RHOF, RHOT1, RING1, RIOK1, RLIM, RNASEK, RNF126, RNF13, RNF139,
RNF167, RNF169, RNF214, RNF215, RNF229, RNF41, RNF7, RNMT, RPAP1, RPL28, RPL3, RPL8, RPN2, RPP38, RPRD2, RPS14, RPS2, RPS4X, RPUSD4, RRP12, RRP36, RSF1, RTF2, RTL6, RTL8A,
RTN4R, RUBCN, RUNDC1, RUSC2, RUSF1, RUVBL1, RXRA, RYK, SACK1D, SACS, SAP30BP, SARNP, SAT1, SATB2, SBF1, SBK1, SCAPER, SCNM1, SCRIB, SDC3, SDK1, SEC11C, SEC16A, SEC23IP, SEC61A2,
SEC62, SECTM1, SELENOS, SELPLG, SEMA4A, SEMA4B, SEPTIN9, SERINC3, SERP1, SERPINB5, SERPINE2, SERTAD1, SERTAD2, SESTD1, SETDB1, SF3B4, SF3B6, SH2B2, SH2B3, SH2D2A, SH3GL1, SH3RF1, SHANK3, SHC1, SHKBP1,
SHPK, SHROOM1, SIDT2, SIN3A, SIPA1L3, SIRAL1, SLC12A7, SLC16A5, SLC20A2, SLC22A31, SLC25A29, SLC25A42, SLC25A48, SLC27A1, SLC27A4, SLC29A2, SLC30A7, SLC33A1, SLC35A4, SLC35B1, SLC35E2B, SLC35H1, SLC36A1, SLC37A4, SLC38A1,
SLC38A10, SLC39A14, SLC39A3, SLC45A4, SLC48A1, SLC49A4, SLC4A4, SLC52A2, SLC5A3, SLC6A6, SLC7A1, SLC7A6, SLC9A1, SLCO2A1, SMAD5, SMC2, SMIM12, SMOX, SMPD4, SMTN, SNN, SNRNP200, SNRPA, SNRPB, SNRPC,
SNRPD1, SNUPN, SNX8, SORBS3, SOS2, SOX12, SOX9, SPARC, SPATA13, SPATA2, SPATS2L, SPCS1, SPEG, SPIN1, SPINT2, SPMIP1, SPPL3, SPRED2, SPRY4, SPTLC2, SPTY2D1, SRA1, SRGAP1, SRPK1, SRRM1,
SRRT, SRSF1, SS18L1, SSBP4, SSH3, SSR3, SSX2IP, ST3GAL1, ST6GALNAC6, STAM, STAMBP, STAT1, STAT6, STC2, STIP1, STK16, STMP1, STON2, STRN4, STX6, SULT2B1, SULT4A1, SUPT20H, SUPT5H, SUSD2,
SV2A, SYDE1, SYF2, SYNCRIP, SYNGR2, SYNJ2, SYNPO, SYPL1, SYT1, SYTL1, SZRD1, SZT2, TAP2, TBC1D24, TBP, TBX15, TCF19, TCF20, TCF25, TCF7, TCF7L1, TCP1, TEAD3, TECR, TENT5A,
TEPSIN, TET1, TFAP2A, TFB2M, TFRC, TGFB1, TGFBR1, TGFBR2, TGFBR3L, THRAP3, TIFA, TIGD6, TIMM22, TIMM9, TK1, TLCD4, TLE2, TLE3, TLE5, TM7SF3, TM9SF4, TMC6, TMED10, TMED5, TMEM129,
TMEM141, TMEM151A, TMEM167A, TMEM170A, TMEM178B, TMEM184A, TMEM184B, TMEM185B, TMEM248, TMEM258, TMEM39A, TMEM39B, TMEM44, TMEM50A, TMEM60, TMEM63B, TMEM70, TMEM97, TMUB1, TNFAIP3, TNFRSF10B, TNFRSF12A, TNFRSF18, TNFRSF1A, TNFRSF21,
TNIP1, TNK2, TNKS, TNRC6A, TOB2, TONSL, TOP1MT, TOPBP1, TOR3A, TP53I13, TPCN1, TPD52L2, TPP1, TRA2B, TRAF7, TRAFD1, TRAPPC14, TRIAP1, TRIB1, TRIB3, TRIM22, TRIM23, TRIM28, TRIM3, TRIM32,
TRIM41, TRIM65, TRIM71, TRIM8, TRIR, TRMU, TSC1, TSC2, TSC22D1, TSEN54, TSG101, TSHZ1, TSPAN12, TSPYL1, TSR1, TSR2, TTC19, TTC28, TTLL12, TUBA1C, TUBB6, TUBGCP2, TUBGCP3, TULP4, TUT1,
TXLNG, U2AF2, U2SURP, UBASH3B, UBE2C, UBE2D3, UBE2E2, UBE2J1, UBE2O, UBFD1, UBR5, UBTD2, UBTF, UBXN11, UHMK1, UIMC1, ULK3, UNG, UNK, UNKL, UPF1, UQCC4, UQCC6, URGCP, URI1,
USH1G, USO1, USP1, USP10, USP11, USP22, USP31, USPL1, UTP4, VAMP2, VAMP8, VARS1, VASP, VCPIP1, VEGFB, VKORC1, VKORC1L1, VPS45, VPS4A, VSIR, VWA5B2, WASF2, WASL, WDR19, WDR20,
WDR45B, WDR82, WDTC1, WRN, WWTR1, XAB2, XIAP, XPO1, XRCC5, YIPF2, YJU2, YOD1, YPEL3, ZBTB10, ZBTB2, ZBTB48, ZBTB7B, ZC3H12A, ZDHHC9, ZFAND1, ZFAT, ZFP36L1, ZFP91, ZFX, ZFYVE26,
ZFYVE28, ZIC5, ZMAT3, ZMYM4, ZNF148, ZNF160, ZNF217, ZNF281, ZNF335, ZNF35, ZNF362, ZNF367, ZNF385A, ZNF469, ZNF48, ZNF513, ZNF518B, ZNF532, ZNF576, ZNF598, ZNF606, ZNF609, ZNF614, ZNF628, ZNF646,
ZNF655, ZNF675, ZNF703, ZNF710, ZNF74, ZNF75A, ZNF761, ZNF768, ZNF787, ZNF8, ZNF880, ZNRF2, ZRANB1, ZSWIM3

Targets supported by PAR-CLIP, qCLASH (3):
- VPS35 (VPS35 retromer complex component)
- IER3 (immediate early response 3)
- RPS28 (ribosomal protein S28)

Targets supported by qCLASH (23):
ARHGAP42, ARHGAP44, BRAF, CAPZA1, COP1, COPB1, DCAF10, FGF2, GAPDH, MT-ATP6, MT-CO2, MT-ND4, MTSS2, NARS2, PITPNM1, PSMB2, RPL13A, RPL14, SLC7A11, TAF1B, TEFM, TMSB4X, UACA

microRNA: hsa-miR-28-5p
